Gene group: Desumoylases
Species: Homo sapiens
Database: HGNC gene groups
Description: References: PMID:25315341.
Identifier: HGNC group 983
Child terms with annotated genes: SUMO specific peptidases (SENP) (7); Desumoylating isopeptidases (DESI) (2); Ubiquitin specific peptidase like  (USPL) (1)

SUMO specific peptidases (SENP) (7):
SENP1, SENP2, SENP3, SENP5, SENP6, SENP7, SENP8

Desumoylating isopeptidases (DESI) (2):
DESI1, DESI2

Ubiquitin specific peptidase like  (USPL) (1):
- USPL1 (ubiquitin specific peptidase like 1)
